protein stabilization
Candida albicans SC5314, Gene Ontology annotations

Any process involved in maintaining the structure and integrity of a protein and preventing it from degradation or aggregation.

Identifier: GO:0050821
Synonyms: positive regulation of protein stability; protein stabilisation
Parent terms: is a regulation of protein stability
Aspect: biological process
Evidence codes: IBA biological aspect of ancestor

Genes annotated directly: involved in, IBA (4):
CDC37, FMP28, HSP90, SNL1
